Gene list: mild short stature
Species: Homo sapiens
Database: Harmonizome dataset HPO Gene-Disease Associations
Description: A mild degree of short stature, more than -2 SD but not more than -3 SD from mean corrected for age and sex. (Human Phenotype Ontology, HP_0003502)
Link: http://compbio.charite.de/hpoweb/showterm?id=HP:0003502
Set type: phenotype
Association: gene-phenotype associations by mapping disease genes to disease phenotypes
Measurement: association by data aggregation

Genes (12):
COL10A1 COL1A1 COL1A2 COL9A2 COL9A3 COMP EVC FGD1 IDS LBR PDE4D RTTN
